2-oxoglutarate-dependent dioxygenase activity
Mus musculus, Gene Ontology annotations

Catalysis of the reaction: A + 2-oxoglutarate + O2 = B + succinate + CO2. This is an oxidation-reduction (redox) reaction in which hydrogen or electrons are transferred from 2-oxoglutarate and one other donor, and one atom of oxygen is incorporated into each donor.

Identifier: GO:0016706
Synonyms: 2-oxoglutarate dioxygenase activity; oxidoreductase activity, acting on paired donors, with incorporation or reduction of molecular oxygen, 2-oxoglutarate as one donor, and incorporation of one atom each of oxygen into both donors
Parent terms: is a oxidoreductase activity, acting on paired donors, with incorporation or reduction of molecular oxygen; is a dioxygenase activity
Child terms with annotated genes: gamma-butyrobetaine dioxygenase activity (1); procollagen-lysine 5-dioxygenase activity (3); peptidyl-proline dioxygenase activity (12); histone H3R2 demethylase activity (1); histone H4R3 demethylase activity (1); histone H3K4me/H3K4me2/H3K4me3 demethylase activity (5); oxidative RNA demethylase activity (8); broad specificity oxidative DNA demethylase activity (5); histone H4K20 demethylase activity (7); peptidyl-histidine dioxygenase activity (3); [protein]-asparagine 3-dioxygenase activity (1); phytanoyl-CoA dioxygenase activity (1); trimethyllysine dioxygenase activity (1); histone H3K36 demethylase activity (11); peptidyl-aspartic acid 3-dioxygenase activity (2); DNA 5-methylcytosine dioxygenase activity (3); peptidyl-lysine 5-dioxygenase activity (1); histone H3K27me2/H3K27me3 demethylase activity (5); tRNA(Phe) (7-(3-amino-3-carboxypropyl)wyosine37-C2)-hydroxylase activity (1); peptidyl-lysine 3-dioxygenase activity (1); peptidyl-lysine 4-dioxygenase activity (1); peptidyl-arginine 3-dioxygenase activity (1); histone H3K9me/H3K9me2 demethylase activity (6); histone H3K9me2/H3K9me3 demethylase activity (5); histone H3K56me2/H3K56me3 demethylase activity (1); DNA N6-methyladenine demethylase activity (2); 2-oxoglutarate-dependent tRNA 5-methylcytidine formyltransferase activity (1)
Aspect: molecular function
Evidence codes: IBA biological aspect of ancestor; IDA direct assay; IEA electronic annotation; IMP mutant phenotype; ISO sequence orthology; ISS sequence or structural similarity

Genes annotated directly (18):
- Alkbh1 (alkB homolog 1, histone H2A dioxygenase): enables, ISO
- Alkbh2 (alkB homolog 2, alpha-ketoglutarate-dependent dioxygenase): enables, IDA PMID:16174769
- Alkbh3 (alkB homolog 3, alpha-ketoglutarate-dependent dioxygenase): enables, IDA PMID:16174769
- Alkbh4 (alkB homolog 4, lysine demethylase): enables, IBA; ISO
- Alkbh5 (alkB homolog 5, RNA demethylase): enables, ISS; IEA; ISO
- Alkbh6 (alkB homolog 6): enables, ISS; ISO
- Alkbh7 (alkB homolog 7): enables, IBA
- Egln1 (egl-9 family hypoxia-inducible factor 1): enables, ISO; IEA
- Egln2 (egl-9 family hypoxia-inducible factor 2): enables, ISO; ISS; IEA
- Egln3 (egl-9 family hypoxia-inducible factor 3): enables, ISO
- Fto (FTO alpha-ketoglutarate dependent dioxygenase): enables, IDA PMID:17991826
- Hspbap1 (Hspb associated protein 1): enables, IBA
- Jmjd4 (jumonji domain containing 4): enables, ISS; IBA; IEA; ISO
- Jmjd7 (jumonji domain containing 7): enables, IBA
- Kdm7a (lysine (K)-specific demethylase 7A): enables, IEA; ISO
- P4htm (prolyl 4-hydroxylase, transmembrane (endoplasmic reticulum)): enables, ISO; IBA; IEA
- Phyhd1 (phytanoyl-CoA dioxygenase domain containing 1): enables, IEA; ISO
- Riox1 (ribosomal oxygenase 1): enables, IMP PMID:19927124; IDA PMID:35210392; IEA; ISO

Genes annotated directly: enables, IEA (7):
Tet1, Alkbh8, Tet2, Tet3, Ogfod1, Kdm6a, Uty

Shown not to apply (3):
- Alkbh4 : enables, IDA PMID:16174769
- Alkbh6 : enables, IDA PMID:16174769
- Alkbh7 : enables, IDA PMID:16174769

Further genes annotated to more specific terms (41):
- Asph (aspartate-beta-hydroxylase)
- Bbox1 (gamma-butyrobetaine hydroxylase 1)
- Hif1an (hypoxia-inducible factor 1, alpha subunit inhibitor)
- Hr (Hr, lysine demethylase and nuclear receptor corepressor)
- Jmjd6 (jumonji domain containing 6)
- Kdm1a (lysine (K)-specific demethylase 1A)
- Kdm2a (lysine (K)-specific demethylase 2A)
- Kdm2b (lysine (K)-specific demethylase 2B)
- Kdm3a (lysine (K)-specific demethylase 3A)
- Kdm3b (KDM3B lysine (K)-specific demethylase 3B)
- Kdm4a (lysine (K)-specific demethylase 4A)
- Kdm4b (lysine (K)-specific demethylase 4B)
- Kdm4c (lysine (K)-specific demethylase 4C)
- Kdm4d (lysine (K)-specific demethylase 4D)
- Kdm5a (lysine demethylase 5A)
- Kdm5b (lysine demethylase 5B)
- Kdm5c (lysine demethylase 5C)
- Kdm5d (lysine demethylase 5D)
- Kdm6b (KDM1 lysine (K)-specific demethylase 6B)
- Kdm8 (lysine (K)-specific demethylase 8)
- Mettl3 (methyltransferase 3, N6-adenosine-methyltransferase complex catalytic subunit)
- Mettl4 (methyltransferase 4, N6-adenosine)
- P3h1 (prolyl 3-hydroxylase 1)
- P3h2 (prolyl 3-hydroxylase 2)
- P3h3 (prolyl 3-hydroxylase 3)
- P4ha1 (procollagen-proline, 2-oxoglutarate 4-dioxygenase (proline 4-hydroxylase), alpha 1 polypeptide)
- P4ha2 (procollagen-proline, 2-oxoglutarate 4-dioxygenase (proline 4-hydroxylase), alpha II polypeptide)
- P4ha3 (procollagen-proline, 2-oxoglutarate 4-dioxygenase (proline 4-hydroxylase), alpha polypeptide III)
- P4hb (prolyl 4-hydroxylase, beta polypeptide)
- Phf2 (PHD finger protein 2)
- Phf8 (PHD finger protein 8)
- Phyh (phytanoyl-CoA hydroxylase)
- Plod1 (procollagen-lysine, 2-oxoglutarate 5-dioxygenase 1)
- Plod2 (procollagen lysine, 2-oxoglutarate 5-dioxygenase 2)
- Plod3 (procollagen-lysine, 2-oxoglutarate 5-dioxygenase 3)
- Rad23a (RAD23 homolog A, nucleotide excision repair protein)
- Rad23b (RAD23 homolog B, nucleotide excision repair protein)
- Riox2 (ribosomal oxygenase 2)
- Rsbn1 (rosbin, round spermatid basic protein 1)
- Tmlhe (trimethyllysine hydroxylase, epsilon)
- Tyw5 (tRNA-yW synthesizing protein 5)
